Pituitary Diseases
Homo sapiens, DisGeNET, all sources

UMLS: C0032002
Class: Disease or Syndrome

Score 0.3 or more (1):
- LEPR (leptin receptor)

Score 0.1 to 0.3 (5):
COL4A2, GH1, POMC, PRL, GAN

Score below 0.1, mostly text-mined (147):
POU1F1, SLC20A1, IGF1, SST, GNRHR, CRH, GNRH1, PROP1, NR0B1, AVPR1B, CTNNB1, ESR1, GCG, GHRH, LEP, MEN1, BRD2, VIP, LHX3, SOCS3, AIP, RETN, KISS1R, LHX4, ADRA1A,
ADRA2B, JAG1, AHR, AMH, AMY1A, AMY1B, AMY1C, APOE, APRT, KLK3, AR, AVP, AVPR1A, BGLAP, BMP2, BRS3, CAT, CDKN1B, CHGB, CIRBP, CRHR1, CRP, CSH1, CSH2, CYP19A1,
EDNRA, EGF, EGR4, EIF2S3, ENPEP, EPHB2, EPO, FKBP5, FSHB, GDNF, GHRHR, GNRH2, GPR42, HLA-DOA, HMOX1, IGFBP1, IGFBP7, IL1B, IRF6, KISS1, L1CAM, LIF, MC2R, MC4R, MDK,
MFAP1, NEUROD1, NF1, NFKB2, NPY, NUCB2, PDGFRA, PDGFRB, PIK3CA, PIK3CB, PIK3CD, PIK3CG, PITX2, PLAGL1, PRKACA, MAPK1, PRLR, PRNP, KLK10, REN, RET, SFPQ, SLC6A4, SOX2, SOX3,
SSTR4, STAT3, TACR3, TH, THRB, NKX2-1, TNF, TRH, TSHB, TTF1, VEGFA, SCG2, HESX1, APLN, USP8, LPAR2, LHX2, ADIPOQ, CST8, IKZF1, WFDC2, CXCR6, NMU, C1QL1, SOX21,
RPH3A, SIRT1, FGF21, HPGDS, DLL1, REM1, PRLH, APH1A, MAGEL2, CAND1, ACKR3, SLC2A11, PAQR8, UCN2, CABLES1, GNRHR2, SLCO6A1, TINCR, NEAT1, ZACN, GSTK1, EPIST
